Relations of Homo sapiens TCERG1L in curated interaction databases, through Pathway Commons

TCERG1L interacts with TCERG1 (BioGRID) [PMID 26344197].